GO term: regulation of type II interferon-mediated signaling pathway
Species: Sus scrofa
Database: Gene Ontology annotations
Description: Any process that modulates the rate, frequency or extent of an interferon-gamma-mediated signaling pathway.
Identifier: GO:0060334
Synonyms: regulation of immune interferon signaling pathway; regulation of interferon-gamma-mediated signaling pathway; regulation of interferon-gamma-mediated signalling pathway
Parent terms: is a regulation of cytokine-mediated signaling pathway; is a regulation of response to type II interferon
Regulates: regulates type II interferon-mediated signaling pathway
Child terms with annotated genes: positive regulation of type II interferon-mediated signaling pathway (3); negative regulation of type II interferon-mediated signaling pathway (2)
Aspect: biological process
Evidence codes: IBA biological aspect of ancestor; IEA electronic annotation

Genes annotated directly (2):
- CDC37 (cell division cycle 37, HSP90 cochaperone): involved in, IBA
- PARP9 (poly(ADP-ribose) polymerase family member 9): involved in, IEA

Further genes annotated to more specific terms (4):
NLRC5, OTOP1, PARP14, TXK
